# TG(20:2n6/18:1(9Z)/22:6(4Z,7Z,10Z,13Z,16Z,19Z))

Organism: Homo sapiens
Source: Harmonizome dataset HMDB Metabolites of Enzymes
Set type: metabolite
Association: protein-metabolite associations by manual literature curation
Measurement: association by literature curation

Genes (34):
LIPE, PNLIPRP1, CD36, PLB1, SLC27A1, APOE, DGAT1, CPT1B, MOGAT3, MOGAT1, PNLIPRP2, DGAT2, MGLL, APOB, LIPF, CEL, P4HB, CES1, APOA4, LPL, PNPLA4, APOA1, LIPC, MOGAT2, MTTP,
APOA5, LIPA, APOC3, PNPLA3, PNLIP, CPT1A, LIPG, CPT2, CETP

Link: http://www.hmdb.ca/metabolites/HMDB53405
